Curated Gene Ontology annotations of one organism
Evidence codes: EXP inferred from experiment; IDA direct assay; IMP mutant phenotype; IPI physical interaction; ISS sequence or structural similarity

endoplasmic reticulum membrane (cellular component, GO:0005789)
- ICMT (Protein-S-isoprenylcysteine O-methyltransferase): located in, ISS

extracellular region (cellular component, GO:0005576)
- Tcjhe (Juvenile hormone esterase): located in, EXP PMID:20522120

mitochondrial inner membrane (cellular component, GO:0005743)
- EMRE (Essential MCU regulator, mitochondrial): located in, ISS
- MCU (Calcium uniporter protein, mitochondrial): located in, ISS
- Pink1 (Serine/threonine-protein kinase Pink1, mitochondrial): located in, ISS

mitochondrial outer membrane (cellular component, GO:0005741)
- Pink1: located in, ISS

plasma membrane (cellular component, GO:0005886)
- SNMP01 (Sensory neuron membrane protein 1): located in, ISS
- RYa-R (RYamide receptor): located in, EXP PMID:21843505

uniplex complex (cellular component, GO:1990246)
- EMRE: part of, IDA PMID:32841658; part of, IDA PMID:32667285
- MCU: part of, IDA PMID:32667285; part of, IDA PMID:32841658

calcium import into the mitochondrion (biological process, GO:0036444)
- EMRE: involved in, IDA PMID:32667285
- MCU: involved in, IDA PMID:32667285

chitin biosynthetic process (biological process, GO:0006031)
- AUGUSTUS-3.0.2_12163 (chitin synthase): involved in, IMP (occurs in FBbt:00005383) PMID:16164601
- AUGUSTUS-3.0.2_14634 (chitin synthase): involved in, IMP PMID:16164601

defense response to virus (biological process, GO:0051607)
- TcasGA2_TC003965 (Cyclic GMP-AMP synthase-like receptor): involved in, ISS

dorsal/ventral pattern formation (biological process, GO:0009953)
- AUGUSTUS-3.0.2_09420 (Uncharacterized protein): acts upstream of or within, IMP PMID:35135533
- AUGUSTUS-3.0.2_00216 (Protein neuralized): acts upstream of or within, IMP PMID:35135533
- AUGUSTUS-3.0.2_33868 (Protein dead ringer-like Protein): acts upstream of or within, IMP PMID:35135533
- AUGUSTUS-3.0.2_32431 (protein kinase C): acts upstream of or within, IMP PMID:35135533
- AUGUSTUS-3.0.2_32646 (non-specific serine/threonine protein kinase): acts upstream of or within, IMP PMID:35135533
- AUGUSTUS-3.0.2_14708 (Nuclear factor of activated T-cells 5-like Protein): acts upstream of or within, IMP PMID:35135533
- AUGUSTUS-3.0.2_14065 (HMG box domain-containing protein): acts upstream of or within, IMP PMID:35135533
- AUGUSTUS-3.0.2_11344 (Serine/threonine-protein kinase 11-interacting protein PH domain-containing protein): acts upstream of or within, IMP PMID:35135533
- AUGUSTUS-3.0.2_02338 (Tonsoku-like protein): acts upstream of or within, IMP PMID:35135533
- AUGUSTUS-3.0.2_05184 (Laminin subunit beta-1-like Protein): acts upstream of or within, IMP PMID:35135533
- AUGUSTUS-3.0.2_11067 (Peptidase S1 domain-containing protein): acts upstream of or within, IMP PMID:35135533
- AUGUSTUS-3.0.2_12384 (Zinc finger protein Xfin-like Protein): acts upstream of or within, IMP PMID:35135533
- AUGUSTUS-3.0.2_06723 (Uncharacterized protein): acts upstream of or within, IMP PMID:35135533
- AUGUSTUS-3.0.2_32710 (Phenoloxidase-activating factor 2): acts upstream of or within, IMP PMID:35135533
- AUGUSTUS-3.0.2_05714 (2-hydroxyacyl-CoA lyase): acts upstream of or within, IMP PMID:35135533
- AUGUSTUS-3.0.2_03091 (Uncharacterized protein): acts upstream of or within, IMP PMID:35135533
- AUGUSTUS-3.0.2_11922 (CTD nuclear envelope phosphatase 1 homolog): acts upstream of or within, IMP PMID:35135533
- AUGUSTUS-3.0.2_34678 (Serpin domain-containing protein): acts upstream of or within, IMP PMID:35135533
- AUGUSTUS-3.0.2_32348 (PHD-type domain-containing protein): acts upstream of or within, IMP PMID:35135533
- AUGUSTUS-3.0.2_33149 (Uncharacterized protein): acts upstream of or within, IMP PMID:35135533
- AUGUSTUS-3.0.2_00829 (Peptidase S1 domain-containing protein): acts upstream of or within, IMP PMID:35135533
- AUGUSTUS-3.0.2_15782 (Zinc carboxypeptidase A 1): acts upstream of or within, IMP PMID:35135533

female gonad development (biological process, GO:0008585)
- AUGUSTUS-3.0.2_15124 (Protein son of sevenless-like Protein): acts upstream of or within, IMP PMID:35135533
- AUGUSTUS-3.0.2_33996 (General transcription factor 3C polypeptide 3-like Protein): acts upstream of or within, IMP PMID:35135533
- AUGUSTUS-3.0.2_14338 (Gamma-secretase subunit Aph-1-like Protein): acts upstream of or within, IMP PMID:35135533
- AUGUSTUS-3.0.2_06038 (ATP-dependent RNA helicase): acts upstream of or within, IMP PMID:35135533
- AUGUSTUS-3.0.2_03502 (Glutamate-rich WD repeat-containing protein 1): acts upstream of or within, IMP PMID:35135533
- AUGUSTUS-3.0.2_10318 (Bifunctional 3'-phosphoadenosine 5'-phosphosulfate synthase-like Protein): acts upstream of or within, IMP PMID:35135533
- AUGUSTUS-3.0.2_00824 (Torsin-1A C-terminal domain-containing protein): acts upstream of or within, IMP PMID:35135533
- AUGUSTUS-3.0.2_07943 (C2H2-type domain-containing protein): acts upstream of or within, IMP PMID:35135533
- AUGUSTUS-3.0.2_15410 (PAX-interacting protein 1): acts upstream of or within, IMP PMID:35135533
- AUGUSTUS-3.0.2_04103 (Elongator complex protein 3): acts upstream of or within, IMP PMID:35135533
- AUGUSTUS-3.0.2_03332 (Mediator of RNA polymerase II transcription subunit 24): acts upstream of or within, IMP PMID:35135533
- AUGUSTUS-3.0.2_34342 (HTH psq-type domain-containing protein): acts upstream of or within, IMP PMID:35135533

head development (biological process, GO:0060322)
- AUGUSTUS-3.0.2_06853 (PHD finger protein rhinoceros): acts upstream of or within, IMP PMID:35135533
- AUGUSTUS-3.0.2_05644 (Adenosine kinase): acts upstream of or within, IMP PMID:35135533
- AUGUSTUS-3.0.2_12475 (Replication termination factor 2): acts upstream of or within, IMP PMID:35135533
- AUGUSTUS-3.0.2_10938 (Peptidase S1 domain-containing protein): acts upstream of or within, IMP PMID:35135533
- AUGUSTUS-3.0.2_06711 (Coiled-coil domain-containing protein 65-like Protein): acts upstream of or within, IMP PMID:35135533
- AUGUSTUS-3.0.2_12819 (Uncharacterized protein): acts upstream of or within, IMP PMID:35135533
- AUGUSTUS-3.0.2_02493 (JNK-interacting protein 1-like Protein): acts upstream of or within, IMP PMID:35135533
- AUGUSTUS-3.0.2_04152 (HECT-type E3 ubiquitin transferase): acts upstream of or within, IMP PMID:35135533
- AUGUSTUS-3.0.2_10491 (Protein cortex-like Protein): acts upstream of or within, IMP PMID:35135533
- AUGUSTUS-3.0.2_10832 (Neurogenic protein big brain-like Protein): acts upstream of or within, IMP PMID:35135533
- AUGUSTUS-3.0.2_09940 (Phorbol-ester/DAG-type domain-containing protein): acts upstream of or within, IMP PMID:35135533
- AUGUSTUS-3.0.2_05612 (Uncharacterized protein): acts upstream of or within, IMP PMID:35135533
- AUGUSTUS-3.0.2_01571 (BTB domain-containing protein): acts upstream of or within, IMP PMID:35135533
- AUGUSTUS-3.0.2_08149 (Amino acid transporter transmembrane domain-containing protein): acts upstream of or within, IMP PMID:35135533
- AUGUSTUS-3.0.2_33165 (RING-type E3 ubiquitin transferase): acts upstream of or within, IMP PMID:35135533
- AUGUSTUS-3.0.2_31158 (Multiple epidermal growth factor-like domains protein 8): acts upstream of or within, IMP PMID:35135533
- AUGUSTUS-3.0.2_09450 (K Homology domain-containing protein): acts upstream of or within, IMP PMID:35135533
- AUGUSTUS-3.0.2_02909 (Uncharacterized protein): acts upstream of or within, IMP PMID:35135533
- AUGUSTUS-3.0.2_06704 (E3 ubiquitin-protein ligase): acts upstream of or within, IMP PMID:35135533

immune response involved in response to exogenous dsRNA (biological process, GO:1902615)
- TcasGA2_TC003965: involved in, IDA PMID:34261127

positive regulation of free ubiquitin chain polymerization (biological process, GO:1904544)
- Pink1: involved in, IMP PMID:24660806

positive regulation of protein ubiquitination (biological process, GO:0031398)
- Pink1: involved in, IDA PMID:24660806

protein autophosphorylation (biological process, GO:0046777)
- Pink1: involved in, IMP PMID:24751536

pupal chitin-based cuticle development (biological process, GO:0008364)
- AUGUSTUS-3.0.2_14634: involved in, IMP PMID:16164601

skeletal muscle organ development (biological process, GO:0060538)
- AUGUSTUS-3.0.2_30731 (EF-hand domain-containing protein): acts upstream of or within, IMP PMID:35135533
- AUGUSTUS-3.0.2_32839 (RUN domain-containing protein): acts upstream of or within, IMP PMID:35135533
- AUGUSTUS-3.0.2_01762 (Golgi phosphoprotein 3 homolog rotini-like Protein): acts upstream of or within, IMP PMID:35135533
- AUGUSTUS-3.0.2_06055 (TAR DNA-binding protein 43): acts upstream of or within, IMP PMID:35135533
- AUGUSTUS-3.0.2_12539 (Down syndrome cell adhesion molecule): acts upstream of or within, IMP PMID:35135533
- AUGUSTUS-3.0.2_07027 (Galactosylgalactosylxylosylprotein 3-beta-glucuronosyltransferase): acts upstream of or within, IMP PMID:35135533
- AUGUSTUS-3.0.2_10759 (Striatin-interacting protein 1-like Protein): acts upstream of or within, IMP PMID:35135533
- AUGUSTUS-3.0.2_05276 (RING-type domain-containing protein): acts upstream of or within, IMP PMID:35135533
- AUGUSTUS-3.0.2_08417 (Platelet-derived growth factor (PDGF) family profile domain-containing protein): acts upstream of or within, IMP PMID:35135533
- AUGUSTUS-3.0.2_08216 (Hormone-sensitive lipase-like Protein): acts upstream of or within, IMP PMID:35135533
- AUGUSTUS-3.0.2_03240 (Serine/threonine-protein kinase receptor): acts upstream of or within, IMP PMID:35135533
- AUGUSTUS-3.0.2_01720 (RRM domain-containing protein): acts upstream of or within, IMP PMID:35135533
- AUGUSTUS-3.0.2_02813 (Fork-head domain-containing protein): acts upstream of or within, IMP PMID:35135533
- AUGUSTUS-3.0.2_10342 (Transmembrane protein 188): acts upstream of or within, IMP PMID:35135533
- AUGUSTUS-3.0.2_03028 (BACK domain-containing protein): acts upstream of or within, IMP PMID:35135533
- AUGUSTUS-3.0.2_09963 (Ubiquitin carboxyl-terminal hydrolase): acts upstream of or within, IMP PMID:35135533
- AUGUSTUS-3.0.2_10637 (RRM domain-containing protein): acts upstream of or within, IMP PMID:35135533
- AUGUSTUS-3.0.2_08832 (Metastasis-associated protein MTA1-like Protein): acts upstream of or within, IMP PMID:35135533
- AUGUSTUS-3.0.2_00807 (BRO1 domain-containing protein): acts upstream of or within, IMP PMID:35135533

somatic muscle attachment to chitin-based cuticle (biological process, GO:0160175)
- A7U8C9 (Chitin-binding type-2 domain-containing protein): involved in, IMP PMID:35675426

2',3'-cyclic GMP-AMP synthase activity (molecular function, GO:0061501)
- TcasGA2_TC003965: enables, EXP PMID:34261127

3',2'-cyclic GMP-AMP synthase activity (molecular function, GO:0140700)
- TcasGA2_TC003965: enables, ISS

alpha-amylase activity (molecular function, GO:0004556)
- P09107 (Alpha-amylase): enables, ISS

calcium channel activity (molecular function, GO:0005262)
- MCU: enables, IDA PMID:32667285; enables, IDA PMID:32841658

chitin synthase activity (molecular function, GO:0004100)
- AUGUSTUS-3.0.2_12163: enables, IMP PMID:16164601
- AUGUSTUS-3.0.2_14634: enables, IMP PMID:16164601

double-stranded RNA binding (molecular function, GO:0003725)
- TcasGA2_TC003965: enables, IDA PMID:34261127

identical protein binding (molecular function, GO:0042802)
- Met (Methoprene-tolerant): enables, IPI with UniProtKB:A6MUT7 PMID:22167806

oxidoreductase activity, acting on diphenols and related substances as donors, oxygen as acceptor (molecular function, GO:0016682)
- Q49I41 (Laccase 2A): enables, IDA PMID:22198355
- Q49I40 (Laccase 2B): enables, IDA PMID:22198355

protein C-terminal S-isoprenylcysteine carboxyl O-methyltransferase activity (molecular function, GO:0004671)
- ICMT: enables, EXP PMID:29342140

protein serine kinase activity (molecular function, GO:0106310)
- Pink1: enables, EXP PMID:29475881; enables, EXP PMID:26784449; enables, EXP PMID:24751536

protein serine/threonine kinase activity (molecular function, GO:0004674)
- Pink1: enables, IDA (has input UniProtKB:P0CG47) PMID:24660806; enables, IDA PMID:32484300; enables, IDA PMID:22645651

ubiquitin protein ligase binding (molecular function, GO:0031625)
- Pink1: enables, IPI with UniProtKB:O60260 PMID:24660806

Organism: Tribolium castaneum
